oligosaccharide metabolic process
Homo sapiens, Harmonizome dataset GO Biological Process Annotations 2025

The chemical reactions and pathways involving oligosaccharides, molecules with between two and (about) 20 monosaccharide residues connected by glycosidic linkages. (Gene Ontology, GO_0009311)

Link: http://amigo.geneontology.org/amigo/term/GO:0009311
Set type: biological process
Association: gene-biological process associations from curated gene annotations
Measurement: association by literature curation

Genes (49):
B3GALT1, B3GALT4, ST8SIA3, FUT9, FUT7, IDUA, B4GALNT2, B4GALT1, NEU3, GAL3ST4, ST3GAL6, FUT1, ST8SIA5, MPDU1, NAT8, ST6GALNAC1, ST8SIA4, ST8SIA6, FUT8, FUT2, CTBS, AMY1C, FUT4, ST6GALNAC6, ST3GAL2,
B3GALT5, MAN1B1, ST6GALNAC3, NEU2, FUT5, MAN2C1, NAGA, MANBA, GBA3, ST6GAL2, ST6GALNAC5, ST3GAL3, ST8SIA1, ST8SIA2, ST3GAL4, AMY1A, EGFL7, B3GALT2, FUT3, FUT6, NEU4, AMY1B, ST6GALNAC4, GAL3ST3
